Pathway: Glucocorticoid receptor regulatory network
Species: Mus musculus
Database: NCI-Nature Pathway Interaction Database, Enrichment Map gene sets
Note: members projected from human orthologs

Genes (78):
- Afp (alpha fetoprotein)
- Akt1 (Akt serine/threonine kinase 1)
- Bax (BCL2-associated X protein)
- Cdk5 (cyclin dependent kinase 5)
- Cdk5r1 (cyclin dependent kinase 5, regulatory subunit 1)
- Cdkn1a (cyclin dependent kinase inhibitor 1A)
- Cga (glycoprotein hormones, alpha subunit)
- Creb1 (cAMP responsive element binding protein 1)
- Crebbp (CREB binding protein)
- Csf2 (colony stimulating factor 2 (granulocyte-macrophage))
- Csn2 (casein beta)
- Egr1 (early growth response 1)
- Ep300 (E1A binding protein p300)
- Fgg (fibrinogen gamma chain)
- Fkbp4 (FK506 binding protein 4)
- Fkbp5 (FK506 binding protein 5)
- Fos (Fos proto-oncogene, AP-1 transcription factor subunit)
- Gata3 (GATA binding protein 3)
- Gsk3b (glycogen synthase kinase 3 beta)
- Hdac1 (histone deacetylase 1)
- Hdac2 (histone deacetylase 2)
- Hsp90aa1 (heat shock protein 90, alpha (cytosolic), class A member 1)
- Icam1 (intercellular adhesion molecule 1)
- Ifng (interferon gamma)
- Il13 (interleukin 13)
- Il2 (interleukin 2)
- Il4 (interleukin 4)
- Il5 (interleukin 5)
- Il6 (interleukin 6)
- Irf1 (interferon regulatory factor 1)
- Jun (Jun proto-oncogene, AP-1 transcription factor subunit)
- Kmt5b (lysine methyltransferase 5B)
- Krt14 (keratin 14)
- Krt17 (keratin 17)
- Krt5 (keratin 5)
- Mapk1 (mitogen-activated protein kinase 1)
- Mapk10 (mitogen-activated protein kinase 10)
- Mapk11 (mitogen-activated protein kinase 11)
- Mapk14 (mitogen-activated protein kinase 14)
- Mapk3 (mitogen-activated protein kinase 3)
- Mapk8 (mitogen-activated protein kinase 8)
- Mapk9 (mitogen-activated protein kinase 9)
- Mdm2 (MDM2 proto-oncogene)
- Mmp1a (matrix metallopeptidase 1a (interstitial collagenase))
- Ncoa1 (nuclear receptor coactivator 1)
- Ncoa2 (nuclear receptor coactivator 2)
- Nfatc1 (nuclear factor of activated T cells, cytoplasmic, calcineurin dependent 1)
- Nfkb1 (nuclear factor of kappa light polypeptide gene enhancer in B cells 1, p105)
- Nr1i3 (nuclear receptor subfamily 1, group I, member 3)
- Nr3c1 (nuclear receptor subfamily 3, group C, member 1)
- Nr4a1 (nuclear receptor subfamily 4, group A, member 1)
- Pbx1 (pre B cell leukemia homeobox 1)
- Pck2 (phosphoenolpyruvate carboxykinase 2 (mitochondrial))
- Pomc (pro-opiomelanocortin-alpha)
- Pou1f1 (POU domain, class 1, transcription factor 1)
- Pou2f1 (POU domain, class 2, transcription factor 1)
- Ppp5c (protein phosphatase 5, catalytic subunit)
- Prkaca (protein kinase, cAMP dependent, catalytic, alpha)
- Prkacb (protein kinase, cAMP dependent, catalytic, beta)
- Prl (prolactin)
- Rela (Rela proto-oncogene, NFKB subunit)
- Sele (selectin, endothelial cell)
- Sfn (stratifin)
- Sgk1 (serum/glucocorticoid regulated kinase 1)
- Smarca4 (SWI/SNF related, matrix associated, actin dependent regulator of chromatin, subfamily a, member 4)
- Smarcc1 (SWI/SNF related BAF chromatin remodeling complex subunit C1)
- Smarcc2 (SWI/SNF related BAF chromatin remodeling complex subunit C2)
- Smarcd1 (SWI/SNF related BAF chromatin remodeling complex subunit D1)
- Spi1 (Spi-1 proto-oncogene)
- Stat1 (signal transducer and activator of transcription 1)
- Stat5a (signal transducer and activator of transcription 5A)
- Stat5b (signal transducer and activator of transcription 5B)
- Tbp (TATA box binding protein)
- Tbx21 (T-box 21)
- Trp53 (transformation related protein 53)
- Tsg101 (tumor susceptibility gene 101)
- Vipr1 (vasoactive intestinal peptide receptor 1)
- Ywhah (tyrosine 3-monooxygenase/tryptophan 5-monooxygenase activation protein, eta polypeptide)
